Nr1d2 (nuclear receptor subfamily 1, group D, member 2)
Mus musculus, TransmiR v3, ChIP-seq

Level 1: binding at a predicted promoter (23):
mmu-mir-5112, mmu-mir-203, mmu-mir-203b, mmu-mir-6995, mmu-mir-6996, mmu-mir-12197, mmu-mir-21c, mmu-mir-6392, mmu-mir-3082, mmu-mir-7684, mmu-mir-1981, mmu-mir-146b, mmu-mir-7240, mmu-mir-1903, mmu-mir-7212, mmu-mir-592, mmu-mir-5124a, mmu-mir-5100, mmu-mir-101c, mmu-mir-26b, mmu-mir-3968, mmu-mir-483, mmu-mir-340

Level 2: binding at a promoter supported by high-throughput data (9):
mmu-mir-5121, mmu-mir-6371, mmu-mir-686, mmu-mir-6972, mmu-mir-6978, mmu-mir-7019, mmu-mir-7059, mmu-mir-7069, mmu-mir-707
